Organism: Danio rerio
Source: FishEnrichr library GO Biological Process GeneRIF
Set type: genes linked to the term through PubMed papers that mention both

Genes (11):
- bdnf (brain derived neurotrophic factor)
- def6a (DEF6 guanine nucleotide exchange factor a)
- gnb1a (G protein subunit beta 1a)
- gng2 (G protein subunit gamma 2)
- pard3ab (par-3 family cell polarity regulator alpha, b)
- prex1 (phosphatidylinositol-3,4,5-trisphosphate-dependent Rac exchange factor 1)
- rac1a (Rac family small GTPase 1a)
- rac2 (Rac family small GTPase 2)
- swap70b (switching B cell complex subunit SWAP70b)
- wnt11 (wingless-type MMTV integration site family, member 11)
- wnt5b (wingless-type MMTV integration site family, member 5b)

Gene list: Rac protein signal transduction (GO:0016601)
